Organism: Schizosaccharomyces pombe
Source: PomBase single-locus phenotype annotations

Genes whose perturbation gives this phenotype (2):
- rho1 (Rho family GTPase Rho1): rho1-Q64L (amino_acid_mutation, Overexpression, microscopy) PMID:9491802; rho1-G15V (amino_acid_mutation, Overexpression, microscopy) PMID:9491802
- bgs1 (primary septum and spore wall linear 1,3-beta-glucan synthase catalytic subunit Bgs1): bgs1+ (wild_type, Knockdown, microscopy) PMID:30332655; bgs1+ (wild_type, Knockdown, microscopy) PMID:26132084

Phenotype: inviable branched, swollen, elongated, multiseptate vegetative cell
A cell morphology phenotype observed in the vegetative growth phase of the life cycle in which a cell is inviable, branched, has more than one septum, and has a larger volume and is longer, than normal. In a swollen cell, both length and diameter may be greater than normal, although the cell is only considered elongated if the length:diameter ratio is also greater than normal.
Identifier: FYPO:0004495
Synonyms: inviable branched, elongated, swollen, multiseptate vegetative cell; inviable branched, swollen, elongated, multiseptate cell during vegetative growth; lethal; branched, swollen, elongated, multiseptate vegetative cell
Parent terms: is a inviable branched, elongated, multiseptate vegetative cell; is a inviable branched, swollen, elongated vegetative cell; is a inviable swollen elongated multiseptate vegetative cell
